eyelids open at birth
Mus musculus (genes given as human orthologs), Harmonizome dataset MPO Gene-Phenotype Associations

open eyes instead of closed at perinatal stage; failure of the upper and lower thin folds of skin and muscle that cover the exposed portion of the eye to fuse completely together during development and an individual is born with the eye(s) uncovered leading to degrees of injury and blindness (Mammalian Phenotype Ontology, MP_0001302)

Link: http://www.informatics.jax.org/searches/Phat.cgi?id=MP:0001302
Set type: phenotype
Association: gene-phenotype associations from phenotyping studies of knockout mice
Measurement: association by various assays depending on phenotype

Genes (51):
FGF10, HMGB1, BCL11B, LMO4, FREM1, FH, SOX11, FGFR2, RUNX2, MKKS, ALX4, GLI3, OSR2, FRAS1, TCF7L1, LGR4, ADAM17, PLK2, RAF1, RAD23B, FBXO11, SCRIB, NECTIN1, EYA1, CHUK,
EDA, BARX2, CYP26B1, DGKD, NFIB, GRIP1, JUN, MAP3K1, PPP1R13L, TBX10, FOXC1, GAB1, LIMK2, FOXL2, SIX1, INHBB, EGFR, SKI, ROCK1, DHRS3, GRHL3, VANGL2, ALX1, DSC1, TGFA,
ABL1
